Compound: PD027975
Species: Homo sapiens
Database: Probes & Drugs

Targets (5):
- PF3D7_1443900: biochemical pActivity 5.37
- ATG4B (autophagy related 4B cysteine peptidase): biochemical pActivity 5.08
- HSP90AA1 (heat shock protein 90 alpha family class A member 1): biochemical pActivity 5.29
- RAD52 (RAD52 DNA repair protein): biochemical pActivity 5.26
- PLA2G1B (phospholipase A2 group IB): biochemical pActivity 5.09
